Carnitine synthesis
Homo sapiens, miEAA, miRPathDB Reactome mature

microRNAs (7):
hsa-miR-5696, hsa-miR-34a-5p, hsa-miR-664b-3p, hsa-miR-4662a-3p, hsa-miR-20b-3p, hsa-miR-4477a, hsa-miR-579-3p
